Compound: LIOTHYRONINE
Species: Homo sapiens
Database: DGIdb

Targets (32):
- ABCB1 (ATP binding cassette subfamily B member 1): PharmGKB
- APC (APC regulator of Wnt signaling pathway): NCI
- BDNF (brain derived neurotrophic factor): NCI
- CCN2 (cellular communication network factor 2): NCI
- CHAT (choline O-acetyltransferase): NCI
- CYP19A1 (cytochrome P450 family 19 subfamily A member 1): NCI
- CYP1A1 (cytochrome P450 family 1 subfamily A member 1): NCI
- CYP1A2 (cytochrome P450 family 1 subfamily A member 2): DTC
- CYP2C19 (cytochrome P450 family 2 subfamily C member 19): DTC
- CYP2C9 (cytochrome P450 family 2 subfamily C member 9): DTC
- CYP2D6 (cytochrome P450 family 2 subfamily D member 6 (gene/pseudogene)): DTC
- CYP3A4 (cytochrome P450 family 3 subfamily A member 4): DTC
- CYP3A5 (cytochrome P450 family 3 subfamily A member 5): NCI
- ENO2 (enolase 2): NCI
- FASN (fatty acid synthase): NCI
- FKBP5 (FKBP prolyl isomerase 5): PharmGKB
- GAL (galanin and GMAP prepropeptide): NCI
- GGT1 (gamma-glutamyltransferase 1): NCI
- HTR1B (5-hydroxytryptamine receptor 1B): PharmGKB
- IGFBP1 (insulin like growth factor binding protein 1): NCI
- LIPA (lipase A, lysosomal acid type): NCI
- MYOD1 (myogenic differentiation 1): NCI
- NOS1 (nitric oxide synthase 1): NCI
- NR5A1 (nuclear receptor subfamily 5 group A member 1): NCI
- NTF3 (neurotrophin 3): NCI
- PIK3CG (phosphatidylinositol-4,5-bisphosphate 3-kinase catalytic subunit gamma): NCI
- SLC2A4 (solute carrier family 2 member 4): NCI
- TAC3 (tachykinin precursor 3): NCI
- THRA (thyroid hormone receptor alpha): agonist; ChEMBL, GuideToPharmacology, TEND, TTD, TdgClinicalTrial
- THRB (thyroid hormone receptor beta): agonist; ChEMBL, GuideToPharmacology, TEND, TdgClinicalTrial
- THRSP (thyroid hormone responsive): NCI
- UCP2 (uncoupling protein 2): NCI
